GO term: hydroxymethylbilane synthase activity
Species: Gallus gallus
Database: Gene Ontology annotations
Description: Catalysis of the reaction: H2O + 4 porphobilinogen = hydroxymethylbilane + 4 NH4.
Identifier: GO:0004418
Parent terms: is a transferase activity, transferring alkyl or aryl (other than methyl) groups
Aspect: molecular function
Evidence codes: IBA biological aspect of ancestor; IEA electronic annotation

Genes annotated directly (1):
- HMBS (hydroxymethylbilane synthase): enables, IEA; IBA
